GO term: lymphangiogenesis
Species: Canis lupus familiaris
Database: Gene Ontology annotations
Description: Lymph vessel formation when new vessels emerge from the proliferation of pre-existing vessels.
Identifier: GO:0001946
Synonyms: lymph vessel formation
Parent terms: is a anatomical structure morphogenesis; is a anatomical structure formation involved in morphogenesis; part of lymph vessel morphogenesis
Child terms with annotated genes: branching involved in lymph vessel morphogenesis (1)
Aspect: biological process
Evidence codes: IBA biological aspect of ancestor; IEA electronic annotation; ISS sequence or structural similarity

Genes annotated directly (3):
- PDPN (podoplanin): involved in, ISS
- PTPN14 (protein tyrosine phosphatase non-receptor type 14): involved in, IBA; IEA
- SOX18 (SRY-box transcription factor 18): involved in, IBA; IEA

Genes annotated directly: involved in, IEA (4):
FOXC2, CCBE1, BMPR2, PROX1

Further genes annotated to more specific terms (1):
TIE1
